Organism: Homo sapiens
Source: Probes & Drugs

Targets (6):
- DRD1 (dopamine receptor D1): cellular pActivity 6.72
- OPRD1 (opioid receptor delta 1): cellular pActivity 5.96
- OPRK1 (opioid receptor kappa 1): cellular pActivity 5.6
- OPRM1 (opioid receptor mu 1): cellular pActivity 5.95
- PPARG (peroxisome proliferator activated receptor gamma): cellular pActivity 5.5
- PTGS1 (prostaglandin-endoperoxide synthase 1): biochemical pActivity 4.18

Compound: FALCARINDIOL
